Disease: Narcolepsy 7
Species: Rattus norvegicus
Database: Rat Genome Database disease ontology annotations
Identifier: DOID:9006506
Synonyms: MOG-RELATED DISORDER; NRCLP7
Parent terms: is a narcolepsy
Evidence codes: ISO sequence orthology

Genes annotated directly (1):
- Mog (myelin oligodendrocyte glycoprotein): ISO from OMIM; ISO from ClinVar PMID:25741868
